# hexosaminidase activity

Organism: Homo sapiens
Source: Gene Ontology annotations
Aspect: molecular function
Evidence codes: IBA biological aspect of ancestor; IDA direct assay; IEA electronic annotation

Catalysis of the cleavage of hexosamine or N-acetylhexosamine residues (e.g. N-acetylglucosamine) residues from gangliosides or other glycoside oligosaccharides.

Genes annotated directly (3):
- HEXB (hexosaminidase subunit beta): enables, IEA
- HEXD (hexosaminidase D): enables, IDA PMID:19040401; IDA PMID:23099419; IDA PMID:27149221; IEA; 1 more
- OGA (O-GlcNAcase): enables, IBA

Further genes annotated to more specific terms (12):
- CEMIP (cell migration inducing hyaluronidase 1)
- NAGLU (N-acetyl-alpha-glucosaminidase)
- NAGA (alpha-N-acetylgalactosaminidase)
- HYAL1 (hyaluronidase 1)
- HYAL2 (hyaluronidase 2)
- CEMIP2 (cell migration inducing hyaluronidase 2)
- SPAM1 (sperm adhesion molecule 1)
- GM2A (ganglioside GM2 activator)
- NAGPA (N-acetylglucosamine-1-phosphodiester alpha-N-acetylglucosaminidase)
- HEXA (hexosaminidase subunit alpha)
- HYAL3 (hyaluronidase 3)
- HYAL4 (hyaluronidase 4)

Identifier: GO:0015929
Parent terms: is a hydrolase activity, hydrolyzing O-glycosyl compounds
Child terms with annotated genes: N-acetylglucosamine-1-phosphodiester alpha-N-acetylglucosaminidase activity (1); hyalurononglucosaminidase activity (8); alpha-N-acetylglucosaminidase activity (1); beta-N-acetylhexosaminidase activity (4); alpha-N-acetylgalactosaminidase activity (1); endogalactosaminidase activity (2)
